protein-glutamine glutaminase activity
Xenopus tropicalis, Gene Ontology annotations

Catalysis of the reaction: L-glutaminyl-[protein] + H2O = L-glutamyl-[protein] + NH4+.

Identifier: GO:0050568
Parent terms: is a hydrolase activity, acting on carbon-nitrogen (but not peptide) bonds, in linear amides; is a catalytic activity, acting on a protein
Aspect: molecular function
Evidence codes: IEA electronic annotation

Genes annotated directly (1):
- tgm2 (transglutaminase 2): enables, IEA
